microRNA set: endocardial cell differentiation (GO:0060956)
Species: Mus musculus
Database: miEAA, GO Annotations indirect mature

microRNAs (15):
mmu-miR-122-5p, mmu-miR-139-5p, mmu-miR-146a-3p, mmu-miR-146a-5p, mmu-miR-146b-5p, mmu-miR-15a-5p, mmu-miR-23b-3p, mmu-miR-24-3p, mmu-miR-26a-5p, mmu-miR-27b-3p, mmu-miR-324-3p, mmu-miR-34a-3p, mmu-miR-34a-5p, mmu-miR-34c-5p, mmu-miR-380-3p
